Organism: Homo sapiens
Source: ChEA3 tissue library, adipose
Content: genes co-expressed with the factor in samples of this tissue

Co-expressed genes (300):
CEP44, IMPACT, THUMPD2, SLC10A7, ZNF502, TRAPPC13, MTM1, MIER1, NAA50, ZFP69, PMS1, GTPBP10, LRRC34, TSLIG2, ZNF223, NUDT12, DNAJC24, ZMYM1, RBAK, REEP3, RMP64, NAE1, NAA16, ING3, HELQ,
ZNF18, HCFC2, FSAF1, ZNF30, CBR4, ZNF823, ALKBH8, PRIMPOL, WDR47, KLHDC1, ZNF227, AIMP1, ZNF420, ZNF222, CCDC112, DHX40, POT1, TRMT1L, LZTFL1, MYNN, TATDN3, UCHL5, CCDC47, TM9SF3, INTS8,
TOR1AIP1, SLC25A12, MIER3, ZNF569, PARN, PHOSPHO2, RCBTB1, UTP15, ZNF45, FBXO28, KLHL28, CCNJ, G2E3, IFT74, ZNF846, TFAM, SLC35A5, PDCD6IP, TENT2, ANGEL2, RAD17, MBIP, IPMK, SPAST, FBXO38,
TRIQK, ETAA1, SCFD1, DCAF6, ZNF143, NUP133, NUCKS1, TSNAX, METTL4, SLC30A9, MAT2B, UBLCP1, SCML1, LMBRD2, FAM114A2, ZMYM6, ZNF25, SEPSECS, PHF7, RNMT, VPS50, RNF170, FSD1L, CCDC25, FHIP2A,
MFSD8, ZBTB6, ZHX1-C8orf76, LEMD3, NKAPD1, BBS7, FUBP3, EXOC5, TMEM87A, GOLGA5, ZNF530, ZFP1, ATE1, ACAP2, SNX14, ZNF182, ZNF197, USO1, ZNF770, TRIT1, MBD4, RWDD3, CCDC191, OPTN, ZNF24,
LBR, DCAF17, ZBTB11, KDM1B, CMTR2, TCFL5, TTC33, PEX1, SLC35D2, SNRNP48, ANKRA2, LRRC40, RAB33B, STRN3, SMARCAD1, ZBTB49, TMX3, DNAAF11, FPGT, TMEM59, UFL1, RPGR, LIG4, PRRG1, TRAPPC11,
TARS3, ZNF260, ABCB7, ZNF146, HAUS6, OTUD6B, SAXO6, ELMOD2, CUTC, SEC62, BIVM, LIN9, SDCBP, BBS4, VRK1, SLC4A1AP, NUP107, TRIM23, ZNF700, LCA5, CDV3, ZNF230, USP47, KLHL12, CTPS2,
VCPKMT, MBTD1, STAM2, TRMT13, CANX, SLC25A46, ZNF224, SKAP2, ZCWPW1, ZNF852, CCNC, RHOA, SRSF11, ZNF597, PPP1CB, ARFIP1, ZFP37, RBM34, TAF2, MSL3, FKTN, INTS14, ITCH, YTHDC2, TARBP1,
ZNF501, NSMCE2, PPWD1, ANGPTL5, VPS26A, SLC35A1, GPRASP3, VEZT, FASTKD1, ODR4, CEP120, BECN1, CGGBP1, LPCAT2, UFM1, CDC27, RNF141, OVGP1, RNFT1, GDAP1, UMAD1, ZNF670, SLF1, CRBN, ATG4A,
VPS45, METTL14, KATNBL1, C2orf69, LTN1, APPBP2, USP48, CPSF6, ABCD3, TANK, RAP1A, AP1AR, GULP1, CPD, SLC25A32, ANAPC4, ARMCX5, TRPC3, ZNF354C, ALG6, SAAL1, CAST, FRA10AC1, FANCM, RECQL,
SNX4, E2F6, PRUNE1, ATP6AP2, QNG1, POLR3F, NUP54, PABIR2, DCUN1D4, MAP3K7, TLCD4-RWDD3, ATAD1, AFTPH, HSF2, DYNC2LI1, ZMAT2, AIRIM, ZMYM5, GTF3C3, PLRG1, PIWIL4, RPS6KC1, ZBTB14, CEP70, GTF2H3,
SLC25A36, WDR11, SLC12A2, AKAP7, COIL, RANBP6, FBXO3, ZNF343, NGLY1, RBM26, MTRF1, ZBTB33, SOCS4, ZNF449, THRAP3, SREK1, RIOK3, TBC1D23, KLHL20, ABCA11P, SKIC3, PDIK1L, FAR1, ZNF396, CHMP2B

Transcription factor: ZNF461 (zinc finger protein 461)
